Organism: Homo sapiens
Source: Probes & Drugs

Targets (8):
- NPC1 (NPC intracellular cholesterol transporter 1): biochemical pActivity 5.4
- SMN1 (survival of motor neuron 1, telomeric): biochemical pActivity 5.35
- KDM4E (lysine demethylase 4E): biochemical pActivity 4.55
- RAB9A (RAB9A, member RAS oncogene family): biochemical pActivity 5.5
- GAA (alpha glucosidase): biochemical pActivity 4.45
- KMT2A (lysine methyltransferase 2A): biochemical pActivity 4.95
- ALDH1A1 (aldehyde dehydrogenase 1 family member A1): biochemical pActivity 4.6
- MEN1 (menin 1): biochemical pActivity 4.95

Compound: WAY-612616
